nephrotic syndrome type 13
Homo sapiens, Rat Genome Database disease ontology annotations

A familial nephrotic syndrome characterized by early onset of steroid-resistant nephrotic syndrome and focal segmental glomerulosclerosis that has material basis in homozygous mutation in the NUP205 gene on chromosome 7q33.

Identifier: DOID:0080381
Synonyms: NPHS13; NUP205-RELATED CONDITION
Parent terms: is a autosomal recessive disease; is a familial nephrotic syndrome
Evidence codes: IAGP association of genotype and phenotype

Genes annotated directly (1):
- NUP205 (nucleoporin 205): IAGP from ClinVar; IAGP from OMIM; IAGP from ClinVar PMID:25741868; 2 more
